# estrone

Organism: Homo sapiens
Source: DSigDB
Evidence: approved drug, PubChem bioassay activity

Targets (10):
- ESR1 (estrogen receptor 1): Potency 0.0014 uM; Ratio Potency (uM) 0.00167429 uM; Potency 0.0038 uM; Ratio Potency (uM) 0.00577522 uM
- SLC6A4 (solute carrier family 6 member 4): IC50 5.301 uM
- HTR2B (5-hydroxytryptamine receptor 2B): IC50 13.63 uM
- AR (androgen receptor): Potency 1.7246 uM; Ratio Potency (uM) 1.95177 uM; Potency 4.2163 uM; Ratio Potency (uM) 4.59192 uM
- NR1I2 (nuclear receptor subfamily 1 group I member 2): Potency 39.8107 uM
- SHBG (sex hormone binding globulin): Kd 0.00661 uM
- ESR2 (estrogen receptor 2): EC50 0.008 uM; EC50 0.026 uM; IC50 0.031 uM; EC50 0.166 uM
- NR3C1 (nuclear receptor subfamily 3 group C member 1): Potency 3.8943 uM; Potency 7.5624 uM
- TARDBP (TAR DNA binding protein): Potency 4.4668 uM
- HSD17B1 (hydroxysteroid 17-beta dehydrogenase 1): IC50 0.109 uM; IC50 0.218 uM; IC50 0.33 uM; Ki 9.5 uM
